Disease: immunodeficiency 79
Species: Homo sapiens
Database: Rat Genome Database disease ontology annotations
Description: A T cell deficiency characterized by childhood onset of recurrent and recalcitrant skin warts due to uncontrolled viral infection with human papillomavirus and absence of the CD4 antigen on T cells, monocytes, and dendritic cells that has material basis in homozygous or compound heterozygous mutation in CD4 on chromosome 12p13.
Identifier: DOID:0112277
Synonyms: IMD79
Parent terms: is a autosomal recessive disease; is a T cell deficiency
Evidence codes: IAGP association of genotype and phenotype

Genes annotated directly (1):
- CD4 (CD4 molecule): IAGP from ClinVar; IAGP from OMIM; IAGP from ClinVar PMID:28492532
